# PMC9619222-CTM2-12-e1006-s006.xlsx-supplemental Table5-110 Common Elements In DEG Down And DMR Hypo

Organism: Homo sapiens
Source: Enrichr library Rummagene signatures
Set type: gene sets mined from supplementary tables of open-access papers
Resource: https://rummagene.com/

Labelled down (110):
- ADAR (adenosine deaminase RNA specific)
- AGRN (agrin)
- ARHGEF16 (Rho guanine nucleotide exchange factor 16)
- ARL14EPL (ARF like GTPase 14 effector protein like)
- BCAR1 (BCAR1 scaffold protein, Cas family member)
- BEND3 (BEN domain containing 3)
- BIRC7 (baculoviral IAP repeat containing 7)
- CABLES1 (Cdk5 and Abl enzyme substrate 1)
- CACNB3 (calcium voltage-gated channel auxiliary subunit beta 3)
- CARD11 (caspase recruitment domain family member 11)
- CCDC33 (coiled-coil domain containing 33)
- CCND1 (cyclin D1)
- CD44 (CD44 molecule (IN blood group))
- CDCP1 (CUB domain containing protein 1)
- CHST11 (carbohydrate sulfotransferase 11)
- CLDN18 (claudin 18)
- COL6A1 (collagen type VI alpha 1 chain)
- COL6A2 (collagen type VI alpha 2 chain)
- COL7A1 (collagen type VII alpha 1 chain)
- COTL1 (coactosin like F-actin binding protein 1)
- CSRP1 (cysteine and glycine rich protein 1)
- CYP27B1 (cytochrome P450 family 27 subfamily B member 1)
- DCLK3 (doublecortin like kinase 3)
- DGKI (diacylglycerol kinase iota)
- DNMT1 (DNA methyltransferase 1)
- DRP2 (dystrophin related protein 2)
- DSE (dermatan sulfate epimerase)
- EHD4 (EH domain containing 4)
- EIF4G1 (eukaryotic translation initiation factor 4 gamma 1)
- FAT4 (FAT atypical cadherin 4)
- FEZF2 (FEZ family zinc finger 2)
- FILIP1L (filamin A interacting protein 1 like)
- FTH1 (ferritin heavy chain 1)
- FURIN (furin, paired basic amino acid cleaving enzyme)
- FZD8 (frizzled class receptor 8)
- GABRA5 (gamma-aminobutyric acid type A receptor subunit alpha5)
- GPR158 (G protein-coupled receptor 158)
- GRB10 (growth factor receptor bound protein 10)
- GREM1 (gremlin 1, DAN family BMP antagonist)
- GRWD1 (glutamate rich WD repeat containing 1)
- HARS1 (histidyl-tRNA synthetase 1)
- HMGA1 (high mobility group AT-hook 1)
- HOXC6 (homeobox C6)
- HRNR (hornerin)
- HYOU1 (hypoxia up-regulated 1)
- IER3 (immediate early response 3)
- IFI27 (interferon alpha inducible protein 27)
- IFI27L1 (interferon alpha inducible protein 27 like 1)
- IFI27L2 (interferon alpha inducible protein 27 like 2)
- IGFBP5 (insulin like growth factor binding protein 5)
- IL1B (interleukin 1 beta)
- IL1RN (interleukin 1 receptor antagonist)
- ISG15 (ISG15 ubiquitin like modifier)
- ITGA3 (integrin subunit alpha 3)
- KCNK5 (potassium two pore domain channel subfamily K member 5)
- KSR1 (kinase suppressor of ras 1)
- LGALS9 (galectin 9)
- LGALS9B (galectin 9B)
- LGALS9C (galectin 9C)
- MAPKAPK2 (MAPK activated protein kinase 2)
- MCAM (melanoma cell adhesion molecule)
- MECOM (MDS1 and EVI1 complex locus)
- MINAR1 (membrane integral NOTCH2 associated receptor 1)
- MMP14 (matrix metallopeptidase 14)
- MYH11 (myosin heavy chain 11)
- MYH9 (myosin heavy chain 9)
- NAV3 (neuron navigator 3)
- NOTCH2 (notch receptor 2)
- NUAK1 (NUAK family kinase 1)
- PAPPA (pappalysin 1)
- PDLIM7 (PDZ and LIM domain 7)
- PDXDC1 (pyridoxal dependent decarboxylase domain containing 1)
- PDXDC2P (pyridoxal dependent decarboxylase domain containing 2, pseudogene)
- PHLDA3 (pleckstrin homology like domain family A member 3)
- PHLDB1 (pleckstrin homology like domain family B member 1)
- PLXNA1 (plexin A1)
- PLXNA2 (plexin A2)
- POGK (pogo transposable element derived with KRAB domain)
- PPIF (peptidylprolyl isomerase F)
- PRDM16 (PR/SET domain 16)
- PROCR (protein C receptor)
- PTPRG (protein tyrosine phosphatase receptor type G)
- REPIN1 (replication initiator 1)
- SDC4 (syndecan 4)
- SH3RF2 (SH3 domain containing ring finger 2)
- SHOX2 (SHOX homeobox 2)
- SLC22A23 (solute carrier family 22 member 23)
- SLC25A37 (solute carrier family 25 member 37)
- SPINT1 (serine peptidase inhibitor, Kunitz type 1)
- TAGLN (transgelin)
- TBC1D2 (TBC1 domain family member 2)
- TGM2 (transglutaminase 2)
- THBS1 (thrombospondin 1)
- THSD4 (thrombospondin type 1 domain containing 4)
- TMEM131 (transmembrane protein 131)
- TMEM184A (transmembrane protein 184A)
- TMEM44 (transmembrane protein 44)
- TMEM51 (transmembrane protein 51)
- TNC (tenascin C)
- TNIP1 (TNFAIP3 interacting protein 1)
- TPM1 (tropomyosin 1)
- TPM4 (tropomyosin 4)
- TRIO (trio Rho guanine nucleotide exchange factor)
- TRNP1 (TMF1 regulated nuclear protein 1)
- TUBA1B (tubulin alpha 1b)
- TUBB (tubulin beta class I)
- TUBB6 (tubulin beta 6 class V)
- TXNDC5 (thioredoxin domain containing 5)
- ZC3H12A (zinc finger CCCH-type containing 12A)
- ZMIZ1 (zinc finger MIZ-type containing 1)

Study: PMC9619222
